Organism: Mus musculus
Source: Gene Ontology annotations
Aspect: biological process
Evidence codes: IMP mutant phenotype; ISO sequence orthology; ISS sequence or structural similarity

Genes annotated directly (2):
- Cib1 (calcium and integrin binding 1): involved in, ISS; ISO
- Uba3 (ubiquitin-like modifier activating enzyme 3): acts upstream of or within, IMP PMID:11696557

GO term: endomitotic cell cycle
A mitotic cell cycle in which chromosomes are replicated and sister chromatids separate, but spindle formation, nuclear membrane breakdown and nuclear division do not occur, resulting in an increased number of chromosomes in the cell.
Identifier: GO:0007113
Parent terms: is a mitotic cell cycle
